microRNA set: ZNF668
Species: Homo sapiens
Database: miEAA, miRTarBase mature

microRNAs (1):
hsa-miR-30c-5p
